Organism: Homo sapiens
Source: ChEA3 tissue library, innate immunity
Content: genes co-expressed with the factor in samples of this tissue

Co-expressed genes (300):
PDLIM1, PBK, PRAC2, ONECUT2, DES, ASPM, SIX1, SIGLEC29P, DIO3, SHCBP1, CDCA2, ATAD2, KCNA1, NUF2, MNX1, IFITM5, SIGLEC28P, TOP2A, RTL1, KIF14, NCAPG2, SF3B3, ERLEC1P1, CYB5B, CCDC68,
RINT1, RP11-551L14.8, GINS1, CEP55, KIF2C, SIX4, PPP1R14C, KPNA2, TP63, NKD2, SFRP2, RP11-38J22.2, DHX9, AC005682.6, TTK, TRDJ3, RP11-415I12.2, TRDC, SPAG5, SNX18P7, CIP2A, KIF11, MEOX1, TCL1B, WNT10B,
KRT75, TRDJ4, UTP20, MELK, TBX20, TIMELESS, GTSF1, NCAPG, KNL1, CCNB1, NUP205, MND1, RP11-325P15.1, SLFN13, DLGAP5, GAS2, TMPO, LCT, CSE1L, HSP90AB1, STIL, TICRR, CDC25A, CENPF, RP11-22B23.2,
RP11-599J14.2, NSUN2, RPL12P10, THBS2, CENPN, TRDJ2, AURKA, NUP160, DUSP5P1, VGLL2, HOXB4, RUMY3, POLQ, BUB1, GLT1D1, RP11-520B13.8, MCM4, TCL1A, WNT9A, NIP7, ESPL1, HMMR, MFAP3L, BRCA1, DTL,
NR0B1, NEFM, SKA3, NEK2, RUMY4, NUP153, SNX25P1, RAD54L, RP11-551L14.7, AHCTF1, C12orf75, RFWD3, TNC, KCNG1, BAZ1B, ORC1, FAM111B, KIF18A, PLK4, PUS7, NLRP6, KCNS3, NUSAP1, ZNF107, DLK1,
CCT2, BNIP3P11, TPX2, HEATR1, PRR11, CDC6, SGO2, RAD21, PRC1, MKI67, EXO1, SERPINA3, CRTAC1, UBE2T, AP1G1, IGLJ1, SRPK1, ADAMTS18, TUBA8, ZNF705EP, HAP1, TFDP1, LBR, NOL11, VIRMA,
PAQR9, PARPBP, TIGD4, AC108463.2, NCAPD2, AKAP8P1, BORA, CCT3, MCM8, GMNN, KIF20B, ESYT2, KARS1, BUB1B, UBE2C, RP11-326C3.4, CDCA8, ILF2, HSPD1, ANO4, BAIAP2L1, ANLN, MDC1, DDN, FANCI,
RORB, KIFC1, COL6A2, ARHGAP11A, RP11-540B6.3, ACRV1, DLX1, REXO1L11P, RRM1, CHAF1A, WEE1, RAN, RUMY2, CENPE, KIF15, FAM220CP, LRRC59, MBTPS1, SMG7, GDF11, DEPDC1, SENP1, FOXM1, MPHOSPH9, SPDL1,
TPD52, VARS1, NUP155, RACGAP1, PGGHG, SMC2, CH507-236L23.2, CH507-338C24.2, MYLK, RP11-603J24.9, RAD54B, BRIX1, GXYLT2, ZDHHC11, KNTC1, PARP1, DNA2, AC006130.4, GPC1, RP11-381E24.1, KCNK1, PAICS, GOLGA8UP, MTFR2, MYBPH,
CCT5, WDHD1, MBL1P, TDG, MCM10, UTP4, HNRNPC, NGFR, FCRLA, FAAHP1, CDK1, UHRF1, VN1R42P, TUBB, FEN1, CDH17, BRI3BP, PIP5K1A, RP11-1118M6.2, ZNRF2P2, MCM7, ADAR, PRKDC, GNG13, GTSE1,
OXCT2, VN1R51P, EPRS1, ZBED1P1, ATP8B2, CENPA, RP11-402P6.13, KIF4A, KHSRPP1, USP10, DSG2, CXorf49, CXorf49B, CDC27, BLM, XPO5, FAM81A, INCENP, ERCC6L, MYBPC2, NRDC, TUBA1B, CAND1, HRC, HMGA1P8,
KPNB1, USP1, KCNMB2, DNM1L, DNAJC12, CBX2, ARHGAP42, XK, ANP32E, RNF19A, RP11-411B10.8, CKAP2L, RP11-420C9.1, URB2, UAP1, CENPI, NCAPD3, FANCA, MCM6, POLR3B, SLC10A5, MGAT3, PLEKHH1, PDLIM3, SMARCD1

Transcription factor: E2F7 (E2F transcription factor 7)
